Disease: ectodermal dysplasia
Species: Rattus norvegicus
Database: Alliance of Genome Resources disease annotations
Description: A syndrome characterized by abnormal development in 2 or more ectodermal structures (hair, nails, teeth, and sweat glands) without other systemic findings.
Identifier: DOID:2121
Synonyms: ACC; anhidrotic ectodermal dysplasia; anhidrotic ectodermal dysplasias; anhydrotic ectodermal dysplasia; anhydrotic ectodermal dysplasias; aplasia cutis congenita
Parent terms: is a syndrome; is a Skin Abnormalities; is a Genetic Skin Diseases; is a Multiple Abnormalities
Child terms with annotated genes: pachyonychia congenita (6); cranioectodermal dysplasia (6); ADULT syndrome (1); Adams-Oliver syndrome (7); cardiofaciocutaneous syndrome (4); Ohdo syndrome (2); Rapp-Hodgkin syndrome (1); Yunis-Varon syndrome (1); junctional epidermolysis bullosa with pyloric atresia (2); cleft lip-palate-ectodermal dysplasia syndrome (1); EEC syndrome (2); Schinzel-Giedion syndrome (1); spondyloepimetaphyseal dysplasia with tracheal stenosis and ectodermal dysplasia (1); orofacial cleft 7 (1); nonsyndromic aplasia cutis congenita (1); BASAN syndrome (1); ankyloblepharon-ectodermal defects-cleft lip/palate syndrome (1); palmoplantar keratoderma and congenital alopecia 1 (1); dermatopathia pigmentosa reticularis (1); Marshall syndrome (1); Naegeli-Franceschetti-Jadassohn syndrome (1); scalp-ear-nipple syndrome (1); Schopf-Schulz-Passarge syndrome (1); ectodermal dysplasia, ectrodactyly, and macular dystrophy syndrome (1); ectodermal dysplasia 13 (1); pure hair and nail ectodermal dysplasia (2); ectodermal dysplasia 14 (1); oculoectodermal syndrome (1); photosensitive trichothiodystrophy 1 (1); linear skin defects with multiple congenital anomalies 2 (1); Ellis-Van Creveld syndrome (4); Clouston syndrome (1); Johanson-Blizzard syndrome (1); hypohidrotic ectodermal dysplasia (9); focal dermal hypoplasia (1); Papillon-Lefevre disease (1); Neurocutaneous Syndromes (58)
Evidence codes: IEA electronic annotation

Associated genes (12):
- Wnt10a (Wnt family member 10A): implicated via orthology, IEA based on WNT10A (Hsa)
- Rhoa (ras homolog family member A): implicated via orthology, IEA based on RHOA (Hsa)
- Krt17 (keratin 17): implicated via orthology, IEA based on KRT17 (Hsa)
- Uba2 (ubiquitin-like modifier activating enzyme 2): implicated via orthology, IEA based on UBA2 (Hsa)
- Krt16 (keratin 16): implicated via orthology, IEA based on KRT16 (Hsa)
- Fosl2 (FOS like 2, AP-1 transcription factor subunit): implicated via orthology, IEA based on FOSL2 (Hsa)
- Tp63 (tumor protein p63): implicated via orthology, IEA based on TP63 (Hsa)
- Nectin1 (nectin cell adhesion molecule 1): implicated via orthology, IEA based on NECTIN1 (Hsa)
- Gtpbp1 (GTP binding protein 1): implicated via orthology, IEA based on GTPBP1 (Hsa)
- Gjb6 (gap junction protein, beta 6): implicated via orthology, IEA based on GJB6 (Hsa)
- Grhl2 (grainyhead-like transcription factor 2): implicated via orthology, IEA based on GRHL2 (Hsa)
- Pkp1 (plakophilin 1): implicated via orthology, IEA based on PKP1 (Hsa)

Further genes annotated to more specific terms (112):
Bik, Coq6, Nme2, Rhebl1, Edaradd, Traf6, Bmp4, Eogt, Ercc2, Atm, Hoxc13, Rbpjl2, Krt6c, Mims1, Arhgap29, Prune1, Hspa8, Map2k1, Nfkbia, Ccnd1, Nf2, Epas1, Itgb4, Itga6, Hrasl1,
Gja1, Ift122, Ift43, Col11a1, Mmp9, Il2, Eif4ebp1, Wdr35, Dock6, Pnkp, Evc2, Porcn, Hspa1b, Setbp1, Bax, Flna, Hdac4, Il6, Mre11, Kctd1, Cilk1, Fn1, Edar, Kremen1, Hspa2,
Hspa1a, Krt85, LOC102553726, Vegfa, Evc, Hsc70-ps1, Smarcad1, Vhl, Arhgap31, Mmp2, Hras, LOC120093742, Atr, Dll4, Ifng, Fig4, Bax-ps2, Rbpj, Hspa1l, Nras, Pik3r5, Krt6a, Nme2-ps1, Tsc1, Slc18a1,
Pcna, Kdf1, Krt14, Ubr1, Cst6, Map2k2, Kat6b, Bak1, Wdr19, Ift140, Snap29, Hspa8-ps23, Smarcb1, Med12, Tsc2, Tspear, Tp53, Kras, Ikbkg, Braf, Pigl, Gnaq, Eda, Hif1a, Bglap,
Lztr1, Mmp3, Cdh3, Cox7b, Ctsc, Nme1, Rheb, Tp73, Lef1, Bms1, Nf1, Notch1
